# vesicle-mediated transport to the plasma membrane (GO:0098876)

Organism: Danio rerio
Source: FishEnrichr library GO Biological Process 2018
Set type: genes annotated to a Gene Ontology biological process

Genes (23):
- ankrd27 (ankyrin repeat domain 27 (VPS9 domain))
- arf1 (ARF GTPase 1)
- arf2a (ARF GTPase 2a)
- arf2b (ARF GTPase 2b)
- arf3a (ARF GTPase 3a)
- arf3b (ARF GTPase 3b)
- arf4a (ARF GTPase 4a)
- ccdc93 (CCC complex scaffolding subunit CCDC93)
- clstn1 (calsyntenin 1)
- exoc1 (exocyst complex component 1)
- exoc4 (exocyst complex component 4)
- exoc5 (exocyst complex component 5)
- exoc6 (exocyst complex component 6)
- exoc6b (exocyst complex component 6B)
- si:ch1073-165f9
- si:dkey-245p14
- snx17 (sorting nexin 17)
- snx27a (sorting nexin 27a)
- snx27b (sorting nexin 27b)
- stxbp6l (syntaxin binding protein 6 (amisyn), like)
- trim23 (tripartite motif containing 23)
- zgc:110286 (zgc:110286)
- zgc:77650 (zgc:77650)
